microRNA set: PATZ1
Species: Homo sapiens
Database: miEAA, miRTarBase mature

microRNAs (32):
- hsa-miR-100-5p
- hsa-miR-122-5p
- hsa-miR-1285-3p
- hsa-miR-29b-3p
- hsa-miR-3187-5p
- hsa-miR-3191-5p
- hsa-miR-326
- hsa-miR-330-5p
- hsa-miR-3612
- hsa-miR-3620-3p
- hsa-miR-3680-5p
- hsa-miR-3914
- hsa-miR-4443
- hsa-miR-4636
- hsa-miR-4731-5p
- hsa-miR-504-3p
- hsa-miR-516b-5p
- hsa-miR-5189-5p
- hsa-miR-518c-5p
- hsa-miR-5589-5p
- hsa-miR-6089
- hsa-miR-612
- hsa-miR-621
- hsa-miR-650
- hsa-miR-6721-5p
- hsa-miR-6764-3p
- hsa-miR-6776-3p
- hsa-miR-6824-3p
- hsa-miR-6860
- hsa-miR-7114-5p
- hsa-miR-873-5p
- hsa-miR-942-5p
